Organism: Homo sapiens
Source: Harmonizome dataset GeneRIF Biological Term Annotations
Set type: biological term
Association: gene-biological term associations from literature-supported statements describing functions of genes
Measurement: association by literature curation

Genes (146):
APP, PEAK1, REEP2, MAP2K3, LNPEP, NR2F2, GNA11, TRB, F2R, CYP3A4, TRPV4, FLOT1, STK26, CADM3, IL20, RGS4, DSP, CYP17A1, CYP1A1, EPHA8, FGF20, RGS5, RTL10, RGS3, CSNK2A1,
SHH, UGT1A1, PMS2, ALK, TRPV1, TRPM5, NSD1, KCND3, RAD21L1, PRKG1, BAZ1B, ERAP1, UGT1A7, UGT2A1, RGS2, NR2E1, CSTA, GC, CTNNB1, STAR, SLC25A31, SNX9, POU2F1, TERT, AKR1C3,
ABCB6, NR5A2, RINL, AKR1C1, TLR2, UGT2A3, RIT1, RHEB, CYP1A2, RAP2C, GSTM1, ABCB1, ABO, KDM1A, UBE3A, BOC, PIK3CA, NR2F1, PPP2R2A, POU5F1, HPBP, TRPC7, ACTC1, TBC1D10A, TLR10,
IL22RA1, DSG2, BMI1, AKR1C2, KMT2E, CYP11A1, PEA15, HRAS, PPP2R2D, HTR7, CYP2R1, PKP1, CSTB, FZD5, BTN2A1, TNFAIP6, NR2F6, TRPC6, MIR106B, UGT2A2, SLC25A23, RALA, CYP4V2, TBC1D10B, PLA2G6,
BRD8, DSG3, KLF4, ACTR6, TRPC3, ABCC8, KCNE4, CYP3A5, DDR1, PTPN22, SMARCA2, STT3B, PTEN, MAST2, AKT1, IL24, CBX5, ANKS1A, CYP11B2, SNX33, IL19, MYO1C, ABCA1, CYP4F3, KDM4C,
UGT1A6, TP73, RABGAP1, KPNA1, FHIT, REEP1, GNAQ, KCNA5, MAPK14, SNX18, CYP19A1, ERAP2, KCNQ2, RBP7, ABCG2, ABCB4, AAAS, KCNQ1, PRAG1, ERI2, ABCB5

Set: subfamily
